Compound: APABETALONE
Species: Homo sapiens
Database: Probes & Drugs

Targets (5):
- BRD2 (bromodomain containing 2): antagonist; biochemical pActivity 7.05; cellular pActivity 5.92
- BRD3 (bromodomain containing 3): inhibitor, antagonist; biochemical pActivity 5.31; cellular pActivity 6.05
- BRD4 (bromodomain containing 4): inhibitor; drug target
- BRDT (bromodomain testis associated): biochemical pActivity 5.74
- HDAC6 (histone deacetylase 6): biochemical pActivity 5.77
